Organism: Homo sapiens
Source: Alliance of Genome Resources disease annotations
Evidence codes: IAGP association of genotype and phenotype; IEA electronic annotation

Associated genes (1):
- MYOT (myotilin): implicated via orthology, IEA based on Myot (Mmu) | implicated, IAGP

Disease: myofibrillar myopathy 3
A myofibrillar myopathy that has material basis in heterozygous mutation in the MYOT gene on chromosome 5q31.
Identifier: DOID:0080094
Synonyms: autosomal dominant limb-girdle muscular dystrophy type 1A; autosomal dominant spheroid body myopathy; LGMD1; LGMD 1A; LGMD1A; limb-girdle muscular dystrophy due to myotilin deficiency
Parent terms: is a myofibrillar myopathy; is a autosomal dominant limb-girdle muscular dystrophy
